Relations of Homo sapiens MX1 in curated interaction databases, through Pathway Commons

MX1 interacts with ACTB (HPRD) [PMID 1629950]; ADRM1 (BioGRID) [PMID 25447205]; APP (BioGRID) [PMID 21832049]; BCS1L (IntAct/BioGRID) [PMID 28514442, 33961781]; BLM (BioGRID/HPRD) [PMID 11716541]; BRD7 (BioGRID) [PMID 25447205]; C18orf21 (BioGRID) [PMID 33961781]; C7orf25 (BioGRID) [PMID 25447205]; CAB39L (IntAct/BioGRID) [PMID 25416956]; CASP8AP2 (BioGRID) [PMID 25447205]; CBX4 (BioGRID) [PMID 25447205]; CFTR (IntAct/BioGRID) [PMID 26618866]; CGAS (BioGRID) [PMID 30471916]; CHD3 (BioGRID) [PMID 25447205]; CKMT1A (IntAct) [PMID 30833792]; CKMT1B (IntAct) [PMID 30833792]; DAXX (BioGRID/HPRD) [PMID 11716541, 25447205]; DYNLL1 (IntAct) [PMID 30833792]; EPM2AIP1 (BioGRID) [PMID 25447205]; ESR2 (BioGRID) [PMID 29509190]; FANCA (BioGRID) [PMID 14499622]; FXR1 (IntAct/BioGRID) [PMID 21653829]; GMEB1 (BioGRID) [PMID 25447205]; HMGXB4 (BioGRID) [PMID 25447205]; HNRNPA1 (BioGRID) [PMID 25324306].
MX1 interacts with ISG15 (BioGRID) [PMID 16009940]; KIF26B (BioGRID) [PMID 25447205]; KLHL35 (BioGRID) [PMID 25447205]; LGALS3BP (IntAct/BioGRID) [PMID 30833792]; LRP4 (IntAct/BioGRID) [PMID 30833792]; LRRC4B (BioGRID) [PMID 25447205]; MCCC1 (IntAct/BioGRID) [PMID 30833792]; MCCD1 (IntAct/BioGRID) [PMID 32296183]; MYC (IntAct) [PMID 27107014]; PIAS1 (BioGRID) [PMID 11716541, 25447205]; PIAS2 (IntAct/BioGRID) [PMID 32296183]; PLRG1 (BioGRID) [PMID 25447205]; PSD3 (BioGRID) [PMID 25447205]; RELA (BioGRID) [PMID 25447205]; RIGI (BioGRID) [PMID 32513696]; SIAH1 (IntAct/BioGRID) [PMID 25416956]; SIK1 (BioGRID) [PMID 33961781]; SIRPA (BioGRID) [PMID 19299420]; SLC25A3 (BioGRID) [PMID 25447205]; SP100 (BioGRID) [PMID 11716541]; SRRT (BioGRID) [PMID 33961781]; SSUH2 (BioGRID) [PMID 33961781]; SUMO1 (BioGRID) [PMID 11716541, 25447205]; TDG (BioGRID) [PMID 25447205]; TRPC1 (BIND/IntAct/HPRD) [PMID 15757897].
MX1 interacts with TRPC3 (BIND/IntAct/HPRD) [PMID 15757897]; TRPC4 (BIND/IntAct/HPRD) [PMID 15757897]; TRPC5 (BIND/IntAct/HPRD) [PMID 15757897]; TRPC6 (BIND/IntAct/HPRD) [PMID 15757897]; TRPC7 (BIND/IntAct/HPRD) [PMID 15757897]; TUBA1A (BioGRID) [PMID 25447205]; TUBB (HPRD) [PMID 1629950]; UBE2I (BioGRID) [PMID 25447205]; ZBTB16 (BioGRID) [PMID 25447205]; ZCCHC12 (BioGRID) [PMID 25447205]; ZNF251 (BioGRID) [PMID 25447205]; ZNF623 (BioGRID) [PMID 25447205].